Organism: Caenorhabditis elegans
Source: WormEnrichr library Phenotypes WormBase 2018
Set type: genes associated with a phenotype

Genes (10):
bli-3 bltp-3B duox-2 egg-6 F52E1.12 F53G12.18 let-4 sym-1 Y113G7A.2 Y11D7A.16

Set: extracellular matrix variant WBPhenotype:0001523
